fosinopril pharmacodynamics pathway
Rattus norvegicus, Rat Genome Database Pathway Ontology annotations

The pathway of fosinopril-target interaction and of the biochemical or physiological responses to drug. The drug is an ACE inhibitor used for the treatment of hypertension. Genetic variations can cause differences in the response of the organism to the drug.

Identifier: PW:0002024
Parent terms: is a ACE inhibitor pharmacodynamics pathway; is a fosinopril drug pathway
Evidence codes: ISO sequence orthology

Genes annotated directly: ISO from SMPDB (4):
- Ace (angiotensin I converting enzyme)
- Agt (angiotensinogen)
- Agtr1a (angiotensin II receptor, type 1a)
- Ren (renin)
